heme biosynthetic process (GO:0006783)
Drosophila melanogaster, FlyEnrichr library GO Biological Process 2018

Set type: genes annotated to a Gene Ontology biological process

Genes (12):
- CG3803 (uncharacterized protein)
- Coprox (Coproporphyrinogen oxidase)
- Urod (Uroporphyrinogen decarboxylase)
- CG3156 (uncharacterized protein)
- Hmbs (Hydroxymethylbilane synthase)
- CG13551 (uncharacterized protein)
- Cox10 (Cytochrome c oxidase assembly factor 10)
- FeCH (Ferrochelatase)
- Pbgs (Porphobilinogen synthase)
- Alas (Aminolevulinate synthase)
- Uros1 (Uroporphyrinogen III synthase 1)
- Ppox (Protoporphyrinogen oxidase)
